Disease: Squamous cell carcinoma of the lip
Species: Homo sapiens
Database: Orphanet rare diseases and associated genes
Description: A rare head and neck tumor characterized by a firm infiltrative neoplasm with squamous differentiation, most commonly arising at the vermilion border of the lower lip. Patients present with a usually asymptomatic lesion of variable appearance, such as ulceration, a focus of whitish thickening, a dry atrophic area, or an area of persistent chapping and localized flaking and crusting. Carcinomas of the lower lip tend to progress slowly (as opposed to those of the upper lip). Invasion of adjacent structures, including perineural spread, is typical, with a variable rate of metastasis, depending on the location.
Identifier: ORPHA:502366
Parent terms: is a Squamous cell carcinoma of oral cavity and lip

Associated genes (3):
- ING1 (inhibitor of growth family member 1): disease-causing somatic mutation(s), PMID:10866301
- PTEN (phosphatase and tensin homolog): disease-causing somatic mutation(s), PMID:11801303
- TNFRSF10B (TNF receptor superfamily member 10b): major susceptibility factor, PMID:9721831
